Organism: Homo sapiens
Source: miEAA, NPInter mature

microRNAs (2):
- hsa-miR-103a-2-5p
- hsa-miR-138-2-3p

microRNA set: SLC12A9
